microRNA set: female gonad morphogenesis (GO:0061040)
Species: Mus musculus
Database: miEAA, GO Annotations indirect mature

microRNAs (8):
mmu-miR-324-3p, mmu-miR-27b-3p, mmu-miR-24-3p, mmu-miR-122-5p, mmu-miR-146b-5p, mmu-miR-15a-5p, mmu-miR-26a-5p, mmu-miR-23b-3p
